Organism: Danio rerio
Source: ZFIN single-gene phenotypes, by affected structure or process
Aspect: zebrafish anatomy

Genes whose perturbation gives this phenotype (3):
- axin1 (axin 1): (increased size) axin1<tm13/tm13> ZDB-PUB-970210-16; (sensory neuron mislocalised anteriorly) axin1<tm13/tm13> ZDB-PUB-970210-16
- mib1 (MIB E3 ubiquitin protein ligase 1): (increased size) mib1<ta52b/ta52b> ZDB-PUB-970210-17
- tcf7l1a (transcription factor 7 like 1a): (neuron irregular spatial pattern) tcf7l1a<m881/m881> (AB) ZDB-PUB-001102-1

Phenotype: trigeminal placode
The ectodermal rudiment of the trigeminal ganglion, distinguishable during much of the segmentation period.
Identifier: ZFA:0000162
Synonyms: trigeminal placodes
Parent terms: is a dorsolateral placode
